Organism: Danio rerio
Source: FishEnrichr library GO Biological Process 2018
Set type: genes annotated to a Gene Ontology biological process

Genes (12):
- primpol (primase and polymerase (DNA-directed))
- nsmce1 (NSE1 component of SMC5/6 complex)
- vcp (valosin containing protein)
- rad18 (RAD18 E3 ubiquitin protein ligase)
- ube2na (ubiquitin-conjugating enzyme E2Na)
- ube2nb (ubiquitin-conjugating enzyme E2Nb)
- ube2v1 (ubiquitin-conjugating enzyme E2 variant 1)
- msh2 (mutS homolog 2 (E. coli))
- dtl (denticleless E3 ubiquitin protein ligase adapter)
- ube2v2 (ubiquitin-conjugating enzyme E2 variant 2)
- poln (polymerase (DNA directed) nu)
- pcna (proliferating cell nuclear antigen)

Gene list: postreplication repair (GO:0006301)
